Organism: Homo sapiens
Source: Enrichr library DisGeNET
Set type: genes associated with a disease
Resource: https://www.disgenet.org

Genes (25):
- ABCC1 (ATP binding cassette subfamily C member 1 (ABCC1 blood group))
- ABL1 (ABL proto-oncogene 1, non-receptor tyrosine kinase)
- ALPI (alkaline phosphatase, intestinal)
- C19orf48P (chromosome 19 open reading frame 48, pseudogene)
- CD47 (CD47 molecule)
- CDKN2A (cyclin dependent kinase inhibitor 2A)
- CDKN2B (cyclin dependent kinase inhibitor 2B)
- ETV6 (ETS variant transcription factor 6)
- HLA-DRB4 (major histocompatibility complex, class II, DR beta 4)
- IAPP (islet amyloid polypeptide)
- IL10 (interleukin 10)
- MAGT1 (magnesium transporter 1)
- MAP2K7 (mitogen-activated protein kinase kinase 7)
- MDM2 (MDM2 proto-oncogene)
- MDM4 (MDM4 regulator of p53)
- MRPL28 (mitochondrial ribosomal protein L28)
- MSH3 (mutS homolog 3)
- NT5C2 (5'-nucleotidase, cytosolic II)
- NXT1 (nuclear transport factor 2 like export factor 1)
- OPN1SW (opsin 1, short wave sensitive)
- RUNX1 (RUNX family transcription factor 1)
- SUB1 (SUB1 regulator of transcription)
- TP53 (tumor protein p53)
- TSC1 (TSC complex subunit 1)
- VEGFA (vascular endothelial growth factor A)

Gene set: Recurrent Childhood Acute Lymphoblastic Leukemia
